MAGEA8
Homo sapiens, Harmonizome dataset MSigDB Cancer Gene Co-expression Modules

melanoma antigen family A8. This gene is a member of the MAGEA gene family. The members of this family encode proteins with 50 to 80% sequence identity to each other. The promoters and first exons of the MAGEA genes show considerable variability, suggesting that the existence of this gene family enables the same function to be expressed under different transcriptional controls. The MAGEA genes are clustered at chromosomal location Xq28. They have been implicated in some hereditary disorders, such as dyskeratosis congenita. Multiple alternatively spliced variants, encoding the same protein, have been identified. [provided by RefSeq, Oct 2009] (NCBI Entrez Gene Database, 4107)

Link: http://www.broadinstitute.org/gsea/msigdb/cards/MORF_MAGEA8
Set type: co-expressed gene
Association: gene-gene associations by co-expression of genes across collections of microarray samples
Measurement: gene expression by microarray or RNA-seq

Genes (263):
ABCB1 ABCB10 ABCC8 ABO ADAM20 ADAMTSL3 ADGRL2 ADRB1 AKAP3 AMMECR1 AOC4P APOBEC1 AQP7 ARL3 ATF2 ATF6B ATP10B ATP2B2 ATP4B ATP8B1 ATXN3 B4GALT6 BIRC5 BMP10 BRD4
BRINP3 CA3 CACNA2D1 CADM4 CALN1 CAMK4 CAMTA1 CCL16 CCN6 CCR3 CD8A CDC73 CDH4 CDH8 CDR1 CEP162 CFH CHRNB4 CLCN3 CMKLR2 COL14A1 COL19A1 COL8A1 COLGALT2 COQ7
CPB2 CPEB3 CRHR1 CTRL CTSB CXCL5 CYP2C19 CYP2E1 DAZL DBT DDI2 DDX52 DGCR5 DKFZP434C153 DMD DMPK DNAJC22 DOCK3 DRC3 DRD1 EDIL3 EHHADH EPHB2 ERCC4 EXOC4
EYA1 F2RL1 FAM110B FAM13A FAM153B FAS FBXL4 FGA FGF18 FGF2 FLJ16124 FLRT2 FOSL1 FSHR FUT1 FZD5 GABRB2 GCA GCM1 GHRHR GJB5 GLRA3 GNG4 GPR171 GPR18
GPR19 GRIK1 GUCY2C GUCY2F GYPA GYS2 H3C6 HCRTR2 HEPH HNF1A HSD3B2 HSPA1L HTR1E ICOS IFNA1 IFNA10 IFNA14 IFNA2 IFNA8 IFNW1 IGKV7-3 IL11RA IL16 IL4 IL5
IL7 IPO9 ISL1 ITGBL1 ITIH3 JADE3 JRKL KCNA5 KLHL23 KLRC4 KPNA1 KRT2 KRT34 LDB3 LECT2 LGI1 LILRA1 LILRA4 LIPC LORICRIN LPAR4 LRP4 MAGEA8 MAGEA9 MAP2
MAP2K7 MAP3K1 MC5R MDM2 MINDY2 MLLT10 MON2 MPP3 MPZL1 MUC8 MYH2 MYT1 NEB NEDD4L NFAT5 NHEJ1 NOL4 NOS2 NPAS2 NPFF NR1I2 NR3C2 NTNG2 OCM OR10H3
OR2B6 P2RY10 PART1 PAX6 PCDHB17P PCDHGB7 PCM1 PDE4D PDE6A PGM3 PHF10 PHLDB1 PHOX2B PLPPR4 POLR1HASP POU6F1 POU6F2 PPM1E PRKCA PRPS1L1 PSD PSG1 PTPN20 PTPRB PTPRR
PVR R3HCC1L RAD51D RB1CC1 RBMS3 RBMXL1 RGS7 RNF24 ROR2 RORB RPS6KA5 RREB1 RXRG RYR1 RYR3 S100A5 SERPINA4 SGCD SIM2 SIX6 SLC15A1 SLC17A1 SLC17A3 SLC26A4 SLC33A1
SLC46A3 SLC4A4 SLC4A8 SLC6A2 SMYD3 SPA17 SPAG11B SPATA2 SPRR2C SRPK3 ST8SIA1 STAC SULT4A1 SUPT3H TANC2 TBX19 TBXT TENM4 THPO TLL1 TMEM26 TNK1 TPD52L1 TRIM24 TSSK2
TTN TTTY1 UBE4B VSTM4 WBP4 ZBTB14 ZBTB40 ZNF132 ZNF141 ZNF157 ZNF202 ZNF266 ZSCAN26
